Set: MP_DECREASED_CARDIAC_MUSCLE_RELAXATION
Species: Mus musculus
Database: MSigDB 2026.2.Mm, Mammalian Phenotype Ontology
Description: inability or reduced ability of the cardiac/heart muscle to lengthen following contractions, often measured by dP/dt min
Exact source: MP:0020419

Members (6):
Gpld1 Hrc Micu2 Nebl Pkn1 Tnnc1
